# ascending colon cancer

Organism: Mus musculus
Source: Alliance of Genome Resources disease annotations
Evidence codes: IEA electronic annotation

Associated genes (2):
- Pole (polymerase (DNA directed), epsilon): implicated via orthology, IEA based on POLE (Hsa)
- Rnf43 (ring finger protein 43): implicated via orthology, IEA based on RNF43 (Hsa)

Identifier: DOID:218
Synonyms: Ca ascending colon; malignant neoplasm of right colon; malignant tumor of ascending colon
Parent terms: is a colon cancer
